Organism: Mus musculus
Source: miEAA, miRWalk GO mature

microRNAs (52):
mmu-miR-200a-3p, mmu-miR-24-3p, mmu-miR-106b-5p, mmu-miR-152-3p, mmu-miR-1a-3p, mmu-miR-340-5p, mmu-miR-30a-5p, mmu-miR-494-3p, mmu-miR-133a-3p, mmu-miR-7b-5p, mmu-miR-148b-3p, mmu-miR-199b-3p, mmu-miR-301b-3p, mmu-miR-425-5p, mmu-miR-20a-5p, mmu-miR-136-5p, mmu-miR-26a-5p, mmu-miR-149-5p, mmu-miR-223-3p, mmu-miR-145a-5p, mmu-miR-222-3p, mmu-miR-362-5p, mmu-miR-17-5p, mmu-miR-541-5p, mmu-miR-190a-5p,
mmu-miR-297a-5p, mmu-let-7b-5p, mmu-miR-15a-5p, mmu-miR-19b-3p, mmu-miR-200b-3p, mmu-miR-200c-3p, mmu-miR-148a-3p, mmu-miR-221-3p, mmu-miR-30e-5p, mmu-miR-219a-5p, mmu-miR-449a-5p, mmu-miR-9-5p, mmu-miR-758-3p, mmu-miR-181b-5p, mmu-miR-34b-5p, mmu-miR-181a-5p, mmu-miR-124-3p, mmu-mir-100, mmu-miR-155-5p, mmu-miR-210-3p, mmu-miR-141-3p, mmu-miR-205-5p, mmu-miR-122-5p, mmu-miR-146a-5p, mmu-miR-429-3p,
mmu-miR-375-3p, mmu-miR-324-3p

microRNA set: GO0046777 protein autophosphorylation
